familial partial lipodystrophy type 3
Homo sapiens, Rat Genome Database disease ontology annotations

A familial partial lipodystrophy characterized by autosomal dominant inheritance that has material basis in mutation in the PPARG gene on chromosome 3p25.

Identifier: DOID:0070204
Synonyms: familial partial lipodystrophy associated with PPARG mutations; FPLD3; PPARG-related familial partial lipodystrophy; PPARG-related FPLD
Parent terms: is a familial partial lipodystrophy; is a autosomal dominant disease
Evidence codes: IAGP association of genotype and phenotype

Genes annotated directly (1):
- PPARG (peroxisome proliferator activated receptor gamma): IAGP from ClinVar; IAGP from OMIM; IAGP from ClinVar PMID:10523018; 6 more
